negative regulation of nucleotide metabolic process
Candidozyma auris, Gene Ontology annotations

Any process that stops, prevents, or reduces the frequency, rate or extent of the chemical reactions and pathways involving nucleotides.

Identifier: GO:0045980
Synonyms: down regulation of nucleotide metabolic process; down-regulation of nucleotide metabolic process; downregulation of nucleotide metabolic process; negative regulation of nucleotide metabolism
Parent terms: is a regulation of nucleotide metabolic process; is a negative regulation of phosphorus metabolic process; is a negative regulation of nucleobase-containing compound metabolic process; is a negative regulation of small molecule metabolic process
Regulates: negatively regulates nucleotide metabolic process
Aspect: biological process
Evidence codes: IEA electronic annotation

Genes annotated directly (1):
- CJI97_003460: acts upstream of or within, IEA
